positive regulation of cell killing
Homo sapiens, Harmonizome dataset GO Biological Process Annotations 2015

Any process that activates or increases the frequency, rate or extent of cell killing. (Gene Ontology, GO_0031343)

Link: http://amigo.geneontology.org/amigo/term/GO:0031343
Set type: biological process

Genes (37):
AP1G1, AZGP1, B2M, BAD, BCL2L11, CADM1, CCL2, CD226, CRTAM, F2RL1, FADD, FCER2, HFE, HLA-E, HLA-F, HLA-G, IFNG, IL12A, IL12B, IL12RB1, IL21, IL23A, IL23R, LAG3, LAMP1,
MR1, NCR3, NECTIN2, NOS2, OGA, P2RX7, PVR, SH2D1A, STAT5A, STAT5B, STX7, XCL1
